# positive regulation of lysosomal protein catabolic process

Organism: Drosophila melanogaster
Source: Gene Ontology annotations
Aspect: biological process
Evidence codes: IMP mutant phenotype

Any process that activates or increases the frequency, rate or extent of lysosomal protein catabolic process.

Genes annotated directly (1):
- Socs36E (Suppressor of cytokine signaling at 36E): involved in, IMP PMID:23885117

Identifier: GO:1905167
Synonyms: positive regulation of cellular protein breakdown in lysosome; positive regulation of cellular protein catabolic process in lysosome; positive regulation of cellular protein catabolism in lysosome; positive regulation of cellular protein degradation in lysosome; positive regulation of lysosomal protein catabolism; positive regulation of lysosomal protein degradation
Parent terms: is a positive regulation of protein catabolic process in the vacuole; is a regulation of lysosomal protein catabolic process
Regulates: positively regulates lysosomal protein catabolic process
